# male gonad development (GO:0008584)

Organism: Mus musculus
Source: miEAA, GO Annotations indirect mature

microRNAs (182):
mmu-miR-210-3p, mmu-miR-31-5p, mmu-miR-24-3p, mmu-miR-425-5p, mmu-miR-3100-5p, mmu-miR-374b-5p, mmu-miR-33-5p, mmu-miR-9-5p, mmu-miR-466l-5p, mmu-miR-466i-5p, mmu-miR-1953, mmu-miR-297b-5p, mmu-miR-324-3p, mmu-let-7b-5p, mmu-miR-106a-5p, mmu-miR-222-3p, mmu-miR-16-5p, mmu-miR-34a-5p, mmu-miR-466k, mmu-miR-362-3p, mmu-miR-1936, mmu-miR-434-3p, mmu-miR-495-3p, mmu-miR-467a-5p, mmu-miR-5101,
mmu-miR-412-3p, mmu-miR-466e-5p, mmu-miR-344d-3p, mmu-miR-23a-3p, mmu-miR-466b-3p, mmu-miR-202-5p, mmu-miR-2136, mmu-miR-1941-5p, mmu-miR-340-5p, mmu-miR-3071-5p, mmu-miR-200b-3p, mmu-miR-410-3p, mmu-miR-30e-5p, mmu-miR-20b-5p, mmu-miR-3097-3p, mmu-miR-466p-5p, mmu-miR-30b-5p, mmu-miR-145a-5p, mmu-miR-692, mmu-miR-344e-3p, mmu-miR-709, mmu-miR-3470b, mmu-miR-466q, mmu-miR-126a-3p, mmu-miR-384-3p,
mmu-miR-301b-3p, mmu-miR-1264-3p, mmu-miR-290a-5p, mmu-miR-1983, mmu-miR-196a-5p, mmu-miR-694, mmu-miR-669b-5p, mmu-miR-3472, mmu-miR-125b-1-3p, mmu-miR-802-5p, mmu-miR-124-5p, mmu-miR-466a-5p, mmu-miR-141-3p, mmu-miR-3090-3p, mmu-miR-543-3p, mmu-miR-208a-5p, mmu-miR-717, mmu-miR-466o-3p, mmu-miR-17-5p, mmu-miR-450b-3p, mmu-miR-344-3p, mmu-miR-5113, mmu-miR-23b-3p, mmu-miR-1929-5p, mmu-miR-3095-5p,
mmu-miR-3098-3p, mmu-miR-497a-5p, mmu-miR-653-5p, mmu-miR-674-5p, mmu-miR-449a-5p, mmu-miR-292a-5p, mmu-miR-544-5p, mmu-miR-335-3p, mmu-miR-466p-3p, mmu-miR-369-3p, mmu-miR-5098, mmu-miR-26a-5p, mmu-miR-764-3p, mmu-miR-27b-3p, mmu-miR-298-5p, mmu-miR-10a-5p, mmu-miR-223-3p, mmu-miR-3105-3p, mmu-miR-1192, mmu-miR-712-5p, mmu-miR-702-3p, mmu-miR-1928, mmu-miR-329-3p, mmu-miR-339-5p, mmu-miR-759,
mmu-miR-713, mmu-miR-140-5p, mmu-miR-1942, mmu-miR-3057-3p, mmu-miR-1a-3p, mmu-miR-466m-3p, mmu-miR-490-5p, mmu-miR-1199-5p, mmu-miR-297c-5p, mmu-miR-343, mmu-miR-344c-3p, mmu-miR-503-5p, mmu-let-7a-5p, mmu-miR-297a-5p, mmu-miR-3076-5p, mmu-miR-878-5p, mmu-miR-29b-3p, mmu-miR-466l-3p, mmu-miR-20a-5p, mmu-miR-501-3p, mmu-miR-542-3p, mmu-miR-3473d, mmu-miR-466c-3p, mmu-miR-3089-5p, mmu-miR-705,
mmu-miR-1b-5p, mmu-miR-493-3p, mmu-miR-3065-5p, mmu-miR-3082-5p, mmu-miR-200a-3p, mmu-miR-34b-5p, mmu-miR-1197-3p, mmu-miR-1187, mmu-miR-540-3p, mmu-miR-697, mmu-miR-541-5p, mmu-miR-27a-3p, mmu-miR-466d-5p, mmu-miR-221-3p, mmu-miR-19b-3p, mmu-miR-654-3p, mmu-miR-500-3p, mmu-miR-149-5p, mmu-miR-15a-5p, mmu-miR-195a-5p, mmu-miR-30a-5p, mmu-miR-96-3p, mmu-miR-7b-5p, mmu-miR-1195, mmu-miR-211-5p,
mmu-miR-338-5p, mmu-miR-199a-5p, mmu-miR-146a-5p, mmu-miR-122-5p, mmu-miR-384-5p, mmu-miR-3473c, mmu-miR-190a-5p, mmu-miR-509-5p, mmu-miR-106b-5p, mmu-miR-1188-5p, mmu-miR-93-5p, mmu-miR-30d-5p, mmu-miR-30c-5p, mmu-miR-192-5p, mmu-miR-1904, mmu-miR-466i-3p, mmu-miR-145b, mmu-miR-204-5p, mmu-miR-146b-5p, mmu-miR-665-3p, mmu-miR-206-3p, mmu-miR-494-3p, mmu-miR-1903, mmu-miR-429-3p, mmu-miR-1894-5p,
mmu-miR-124-3p, mmu-miR-10b-5p, mmu-miR-181a-5p, mmu-miR-136-5p, mmu-miR-216a-5p, mmu-miR-202-3p, mmu-miR-3095-3p
